GO term: thymocyte apoptotic process
Species: Canis lupus familiaris
Database: Gene Ontology annotations
Description: Any apoptotic process in a thymocyte, an immature T cell located in the thymus.
Identifier: GO:0070242
Parent terms: is a T cell apoptotic process
Aspect: biological process
Evidence codes: IEA electronic annotation

Genes annotated directly (1):
- GLI3 (GLI family zinc finger 3): involved in, IEA
